ZNF621 (zinc finger protein 621)
Homo sapiens, ChEA3 tissue library, ovary

Content: genes co-expressed with the factor in samples of this tissue

Co-expressed genes (300):
CD164L2, RP11-96J19.4, RP4-659I19.1, RP1-196A12.1, RP11-103C3.2, CTB-10G5.1, CNN2P4, OR7E100P, RP11-511I11.1, FAM120A2P, GID4, CCNJ, VN2R17P, MYOM3, SDCBP2P1, GPR18, FAM8A4P, TIMELESS, AC136352.3, WBP2NL, ZNF761, RP11-452G18.1, CPXM2, RP11-114M1.3, RP13-228J13.8,
WWP2, CTA-313A17.2, STAG3L1, ABCG1, THSD1, GRPEL2P2, COX8C, RP6-191P20.3, RP11-349G13.3, FREY1, LRRC18, CEP112, OR8B5P, RP11-582E3.4, GLT8D2, GZMB, BRD9P2, NUTM2F, TUBAP4, SMAD5, TYW5, KRT18P23, CTC-571O20.1, PIGM, SH3D19,
AC092642.1, EDNRA, RP11-701H24.9, SIPA1L3, CCDC106, CTU2, OFCC1, DAP3P2, C9orf72, ISM1, MTCYBP21, KRT18P56, RP1-305B16.3, MYLKP1, BASP1P1, BCRP7, STX12, MTND5P25, BNIP3P16, AC090945.1, SPDYE14, CPSF4, HSFX1, ODCP, MUC5AC,
H2AZP1, DRC4, RP11-613F7.1, RP11-15B24.3, IGHD, BCKDHA, RP11-353N4.5, FAM177A1P1, RP11-386M24.5, APTX, DOCK10, ATP23, AC002366.3, URGCP, CTD-3187F8.15, MTCO3P45, RP11-767L7.1, RP4-775C13.1, TPI1P3, TSSK5P, AC068135.1, CUTC, RP11-471G13.5, OR9Q1, MTND2P8,
PYHIN1, TGFB1I1, VDAC1P7, FAM169BP, PPP3CC, CENPS, RPL10P5, RLIMP2, RP11-231C18.3, PMS2P5, DRICH1, RAMP2, RPL12P44, KIR2DL1, PRKG2, CTD-2319I12.10, RP11-367O10.1, RP11-640M9.4, OLFML2A, KRT37, HDAC1P1, ANKRD42, OR8B10P, HAUS1P3, FAM231D,
SACK1C, SPACA6, CARD6, ZNF439, RLIMP1, HNRNPA1P72, WNT4, RP11-574K11.31, CTD-3116E22.6, GAPDHP54, RP1-152L7.8, TCTN2, RP11-75A9.1, RP11-302B13.5, HASPIN, CFAP91, RCBTB1, OR7E136P, FGD3, RP11-12A20.7, SOD2P1, RAB43P1, GPN2, RAD9B, COLEC12,
IGHV3-65, TBCEL, RNF135, CH507-154B10.3, FGF16, ABCF2P1, RP1-21O18.3, RP1-228H13.1, MTCO3P16, BDP1, KIF17, RP11-347H15.2, LRFN1, TPRX2, BNIP3P7, PCDHGB3, CLIC1P1, EIF4EP4, RP11-290L7.5, MEGF10, MYL6P4, FBLN5, CTD-2561J22.1, BX004987.1, ANKFY1,
ADCY3, POLR3E, SMIM10L2A, EEF1A1P9, RP11-599B13.6, RP11-304C12.4, CT45A7, KCTD17, FAR2P3, AC027612.4, ZBTB7A, MYOT, RP5-1099D15.1, AC008280.1, UBE4B, RBBP4P4, CH17-333M13.1, RXFP3, SNX18P14, NPAS3, ANKRD39, RPS15AP34, OR7E7P, CYCSP43, ZNF791,
TMLHE, RP11-680E19.2, DNM1P46, AP000295.9, CYP21A1P, UTP14A, IGHV3-20, IL18BP, FHIP2B, CTC-338M12.13, LY75, RP11-207F8.1, OR5AW1P, CLVS2, CACNG1, SPECC1, ABCF3, ZNF876P, RP11-548K23.11, MROH1, RP11-1029M24.4, CCT6A, RASL10A, CLEC2D, OR5BH1P,
HIC1, ATG7, METTL22, MX2, RPS6KC1, NUAK1, LAT, KCNQ3, AC068522.4, SNX18P13, ZBTB8A, PNCK, NRP2, RP11-692E14.1, RP4-809F18.1, MOB3B, EGLN1P1, COQ10A, KERA, METTL21AP1, RP11-374M1.10, EHD3, LNPK, AC084219.2, ZNF592,
ZCWPW1, RPL35AP23, AGAP1, TFEB, RP11-15J10.9, ZBTB42, DACT1, CTD-2007H13.1, RP11-420K14.9, RAC1P9, ATP1B1P1, ZSCAN32, ZDHHC21, CD99, RRP9, RP11-48O20.5, MARK4, AC130360.8, IPO5P1, USP42, KIZ, NUTM2G, RP11-145O15.2, ETDB, CEND1,
ABCF1, HTRA3, OLFML2B, RAB36, RNF2, STAG3L2, FUT2BP, ROBO3, RAB1C, RP11-4M23.7, FAM76B, EEIG1, SKA2P1, GAL3ST4, RFX8, PIGL, RP11-183G22.1, NAV1, NEIL1, TBC1D3I, CTD-2521M24.13, RP11-87C12.2, POLR2MP1, TADA2A, LCLAT1
